# Malar prominence

Organism: Homo sapiens
Source: DisGeNET, all sources
Class: Finding

Score 0.1 to 0.3 (10):
COL1A1, COL5A1, COL5A2, HBB, NBN, XRCC4, CTDP1, HDAC8, LAS1L, NSMCE2

UMLS: C1858732
